TG(18:3(6Z,9Z,12Z)/20:3(5Z,8Z,11Z)/20:4(5Z,8Z,11Z,14Z))
Homo sapiens, Harmonizome dataset HMDB Metabolites of Enzymes

Link: http://www.hmdb.ca/metabolites/HMDB53016
Set type: metabolite
Association: protein-metabolite associations by manual literature curation
Measurement: association by literature curation

Genes (34):
- APOA1 (apolipoprotein A1)
- APOA4 (apolipoprotein A4)
- APOA5 (apolipoprotein A5)
- APOB (apolipoprotein B)
- APOC3 (apolipoprotein C3)
- APOE (apolipoprotein E)
- CD36 (CD36 molecule (CD36 blood group))
- CEL (carboxyl ester lipase)
- CES1 (carboxylesterase 1)
- CETP (cholesteryl ester transfer protein)
- CPT1A (carnitine palmitoyltransferase 1A)
- CPT1B (carnitine palmitoyltransferase 1B)
- CPT2 (carnitine palmitoyltransferase 2)
- DGAT1 (diacylglycerol O-acyltransferase 1)
- DGAT2 (diacylglycerol O-acyltransferase 2)
- LIPA (lipase A, lysosomal acid type)
- LIPC (lipase C, hepatic type)
- LIPE (lipase E, hormone sensitive type)
- LIPF (lipase F, gastric type)
- LIPG (lipase G, endothelial type)
- LPL (lipoprotein lipase)
- MGLL (monoglyceride lipase)
- MOGAT1 (monoacylglycerol O-acyltransferase 1)
- MOGAT2 (monoacylglycerol O-acyltransferase 2)
- MOGAT3 (monoacylglycerol O-acyltransferase 3)
- MTTP (microsomal triglyceride transfer protein)
- P4HB (prolyl 4-hydroxylase subunit beta)
- PLB1 (phospholipase B1)
- PNLIP (pancreatic lipase)
- PNLIPRP1 (pancreatic lipase related protein 1)
- PNLIPRP2 (pancreatic lipase related protein 2 (gene/pseudogene))
- PNPLA3 (patatin like domain 3, 1-acylglycerol-3-phosphate O-acyltransferase)
- PNPLA4 (patatin like domain 4, phospholipase and triacylglycerol lipase)
- SLC27A1 (solute carrier family 27 member 1)
